component 18 iModulon
Staphylococcus aureus USA300, iModulonDB, dataset staph_precise

Function: Lactose Metabolism
Category: Carbon Source Utilization
Overlap with the known regulon: precision 56%, recall 100%
Method: independent component analysis of an RNA expression compendium

Member genes:
- USA300HOU_RS05900: hemolytic protein
- USA300HOU_RS10505: hypothetical protein
- USA300HOU_RS10510: hypothetical protein
- lacG (USA300HOU_RS11865): 6-phospho-beta-galactosidase [Carbohydrate transport and metabolism]
- lacE (USA300HOU_RS11870): PTS lactose EIICB component [Carbohydrate transport and metabolism]
- lacF (USA300HOU_RS11875): lactose-specific phosphotransferase enzyme IIA component [Carbohydrate transport and metabolism]
- lacD (USA300HOU_RS11880): tagatose 1,6-diphosphate aldolase [Carbohydrate transport and metabolism]
- lacC (USA300HOU_RS11885): tagatose-6-phosphate kinase [Carbohydrate transport and metabolism]
- USA300HOU_RS15510: hypothetical protein
